Organism: Homo sapiens
Source: RegNetwork

Targets (10):
JUN, MITF, MYC, STAT3, ID1, CDK6, IKBKE, STAT5B, NFKB1, HMGA2

Regulator: ZNF382 (zinc finger protein 382)
